mrg-1 (Mortality factor related protein 1)
Caenorhabditis elegans, TFLink, small- and large-scale evidence

Targets (12):
arch-1, atp-1, dli-1, gtsf-1, haf-4, lact-3, mrg-1, natc-1, nol-14, ola-1, rsp-7, tag-280
